NPBA
Homo sapiens, Probes & Drugs

Targets (6):
- ALDH1A1 (aldehyde dehydrogenase 1 family member A1): biochemical pActivity 5.0
- HTT (huntingtin): biochemical pActivity 6.0
- LMNA (lamin A/C): biochemical pActivity 4.5
- MAPK1 (mitogen-activated protein kinase 1): biochemical pActivity 4.7
- MAPT (microtubule associated protein tau): biochemical pActivity 4.75
- RORC (RAR related orphan receptor C): biochemical pActivity 4.9
